Organism: Homo sapiens
Source: Enrichr library Rare Diseases AutoRIF Gene Lists
Set type: genes associated with a disease
Resource: https://amp.pharm.mssm.edu/geneshot/

Genes (139):
- COCH (cochlin)
- CCS (copper chaperone for superoxide dismutase)
- CD7 (CD7 molecule)
- REL (REL proto-oncogene, NF-kB subunit)
- BAMBI (BMP and activin membrane bound inhibitor)
- CD34 (CD34 molecule)
- PALM (paralemmin)
- POR (cytochrome p450 oxidoreductase)
- GAST (gastrin)
- RHO (rhodopsin)
- AFP (alpha fetoprotein)
- CYP19A1 (cytochrome P450 family 19 subfamily A member 1)
- MYB (MYB proto-oncogene, transcription factor)
- MSC (musculin)
- SLC12A6 (solute carrier family 12 member 6)
- ACAN (aggrecan)
- FGF1 (fibroblast growth factor 1)
- SNN (stannin)
- SEC14L1 (SEC14 like lipid binding 1)
- KIT (KIT proto-oncogene, receptor tyrosine kinase)
- CD4 (CD4 molecule)
- IL10 (interleukin 10)
- FOXL2 (forkhead box L2)
- GDNF (glial cell derived neurotrophic factor)
- AIF1 (allograft inflammatory factor 1)
- ERG (ETS transcription factor ERG)
- LSS (lanosterol synthase)
- MARCO (macrophage receptor with collagenous structure)
- PTGS2 (prostaglandin-endoperoxide synthase 2)
- RTKN (rhotekin)
- CTNNB1 (catenin beta 1)
- CPM (carboxypeptidase M)
- MRC1 (mannose receptor C-type 1)
- ATR (ATR checkpoint kinase)
- SEPTIN11 (septin 11)
- COIL (coilin)
- CBS (cystathionine beta-synthase)
- C3 (complement C3)
- TCF3 (transcription factor 3)
- ITCH (itchy E3 ubiquitin protein ligase)
- MIP (major intrinsic protein of lens fiber)
- MSN (moesin)
- MYF6 (myogenic factor 6)
- DENND2B (DENN domain containing 2B)
- MARS1 (methionyl-tRNA synthetase 1)
- ATF3 (activating transcription factor 3)
- OSCAR (osteoclast associated Ig-like receptor)
- CHUK (component of inhibitor of nuclear factor kappa B kinase complex)
- EGFR (epidermal growth factor receptor)
- CAST (calpastatin)
- BID (BH3 interacting domain death agonist)
- MPI (mannose phosphate isomerase)
- C7 (complement C7)
- SMARCB1 (SWI/SNF related BAF chromatin remodeling complex subunit B1)
- LARS1 (leucyl-tRNA synthetase 1)
- ACR (acrosin)
- ANG (angiogenin)
- WT1 (WT1 transcription factor)
- MAL (mal, T cell differentiation protein (MAL blood group))
- SLA (Src like adaptor)
- CD99 (CD99 molecule (Xg blood group))
- PTS (6-pyruvoyltetrahydropterin synthase)
- SCT (secretin)
- MOK (MOK protein kinase)
- PMP22 (peripheral myelin protein 22)
- ASL (argininosuccinate lyase)
- C5 (complement C5)
- MYF5 (myogenic factor 5)
- GCA (grancalcin)
- ADM (adrenomedullin)
- TLE5 (TLE family member 5, transcriptional modulator)
- SPARC (secreted protein acidic and cysteine rich)
- CTRL (chymotrypsin like)
- GFAP (glial fibrillary acidic protein)
- LBP (lipopolysaccharide binding protein)
- CYGB (cytoglobin)
- DCN (decorin)
- DBP (D-box binding PAR bZIP transcription factor)
- HBA1 (hemoglobin subunit alpha 1)
- TIMP2 (TIMP metallopeptidase inhibitor 2)
- FES (FES proto-oncogene, tyrosine kinase)
- INHA (inhibin subunit alpha)
- SEPTIN4 (septin 4)
- NMU (neuromedin U)
- APOA1 (apolipoprotein A1)
- CTSC (cathepsin C)
- SEPTIN9 (septin 9)
- ARC (activity regulated cytoskeleton associated protein)
- AGA (aspartylglucosaminidase)
- TES (testin LIM domain protein)
- MVD (mevalonate diphosphate decarboxylase)
- MOS (MOS proto-oncogene, serine/threonine kinase)
- NGF (nerve growth factor)
- NUMB (NUMB endocytic adaptor protein)
- C6 (complement C6)
- NODAL (nodal growth differentiation factor)
- TRPV3 (transient receptor potential cation channel subfamily V member 3)
- ATP7A (ATPase copper transporting alpha)
- SRM (spermidine synthase)
- KY (kyphoscoliosis peptidase)
- STH (saitohin)
- PIP (prolactin induced protein)
- SPHK1 (sphingosine kinase 1)
- DPT (dermatopontin)
- MAK (male germ cell associated kinase)
- MPZ (myelin protein zero)
- ERBB2 (erb-b2 receptor tyrosine kinase 2)
- BCR (BCR activator of RhoGEF and GTPase)
- C2 (complement C2)
- SKI (SKI proto-oncogene)
- GAL (galanin and GMAP prepropeptide)
- TNF (tumor necrosis factor)
- IDE (insulin degrading enzyme)
- SRSF2 (serine and arginine rich splicing factor 2)
- CHAT (choline O-acetyltransferase)
- TRPV1 (transient receptor potential cation channel subfamily V member 1)
- NF1 (neurofibromin 1)
- NES (nestin)
- SOD1 (superoxide dismutase 1)
- BAD (BCL2 associated agonist of cell death)
- GARS1 (glycyl-tRNA synthetase 1)
- MYOD1 (myogenic differentiation 1)
- BPI (bactericidal permeability increasing protein)
- CIC (capicua transcriptional repressor)
- HP (haptoglobin)
- LIPE (lipase E, hormone sensitive type)
- TRPM8 (transient receptor potential cation channel subfamily M member 8)
- TRPV4 (transient receptor potential cation channel subfamily V member 4)
- INA (internexin neuronal intermediate filament protein alpha)
- STS (steroid sulfatase)
- FAS (Fas cell surface death receptor)
- EWSR1 (EWS RNA binding protein 1)
- PRKN (parkin RBR E3 ubiquitin protein ligase)
- NSF (N-ethylmaleimide sensitive factor, vesicle fusing ATPase)
- POLE (DNA polymerase epsilon, catalytic subunit)
- BDNF (brain derived neurotrophic factor)
- NAPB (NSF attachment protein beta)
- TBP (TATA-box binding protein)
- MTOR (mechanistic target of rapamycin kinase)

Gene list: Klumpke paralysis
